microRNA set: granular component
Species: Homo sapiens
Database: miEAA, miRPathDB GO Cellular component mature

microRNAs (1):
hsa-miR-6509-3p
